# ferrous iron transmembrane transporter activity

Organism: Saccharomyces cerevisiae S288C
Source: Gene Ontology annotations
Aspect: molecular function
Evidence codes: EXP inferred from experiment; IBA biological aspect of ancestor; IEA electronic annotation; IMP mutant phenotype

Enables the transfer of ferrous iron (Fe(II) or Fe2+) ions from one side of a membrane to the other.

Genes annotated directly (5):
- CCC1 (Ccc1p): enables, IMP PMID:11390404; IMP (part of intracellular iron ion homeostasis; part of detoxification of iron ion; occurs in fungal-type vacuole) PMID:34203091; IBA
- FTH1 (Fth1p): enables, IBA
- FTR1 (high-affinity iron permease FTR1): enables, IBA
- MRS3 (Fe(2+) transporter): enables, EXP PMID:12006577; EXP PMID:12902335; IBA; IEA
- MRS4 (Fe(2+) transporter): enables, EXP PMID:12006577; EXP PMID:12902335; IBA; IEA

Identifier: GO:0015093
Parent terms: is a iron ion transmembrane transporter activity
